Gene set: GOBP_DAMP_METABOLIC_PROCESS
Species: Homo sapiens
Database: MSigDB 2026.2.Hs, GO biological process
Description: dAMP metabolic process
Exact source: GO:0046053

Members (9):
- PNP (purine nucleoside phosphorylase)
- NT5C (5', 3'-nucleotidase, cytosolic)
- ADK (adenosine kinase)
- ADA (adenosine deaminase)
- DGUOK (deoxyguanosine kinase)
- XDH (xanthine dehydrogenase)
- DCK (deoxycytidine kinase)
- TK2 (thymidine kinase 2)
- NT5C1A (5'-nucleotidase, cytosolic IA)
